Organism: Gallus gallus
Source: Gene Ontology annotations
Aspect: biological process
Evidence codes: IEA electronic annotation

Genes annotated directly (2):
- TKT (transketolase): involved in, IEA
- TPI1 (triosephosphate isomerase 1): involved in, IEA

Further genes annotated to more specific terms (4):
- PCK1 (phosphoenolpyruvate carboxykinase 1)
- RPIA (ribose 5-phosphate isomerase A)
- SHPK (sedoheptulokinase)
- TALDO1 (transaldolase 1)

GO term: glyceraldehyde-3-phosphate metabolic process
The chemical reactions and pathways involving glyceraldehyde-3-phosphate, an important intermediate in glycolysis.
Identifier: GO:0019682
Synonyms: glyceraldehyde 3-phosphate metabolic process; glyceraldehyde 3-phosphate metabolism; glyceraldehyde-3-phosphate metabolism
Parent terms: is a aldehyde metabolic process; is a organophosphate metabolic process; is a carbohydrate derivative metabolic process
Child terms with annotated genes: pentose-phosphate shunt, non-oxidative branch (4); glyceraldehyde-3-phosphate biosynthetic process (3)
